Gene list: kidney medulla atrophy
Species: Mus musculus (genes given as human orthologs)
Database: Harmonizome dataset MPO Gene-Phenotype Associations
Description: acquired diminution of the size of the inner portion of the kidney consisting of the renal pyramids, associated with wasting as from death and reabsorbtion of cells, diminished cellular proliferation, decreased cellular volume, pressure, ischemia, malnutrition, reduced function or malfunction, or hormonal changes (Mammalian Phenotype Ontology, MP_0011422)
Link: http://www.informatics.jax.org/searches/Phat.cgi?id=MP:0011422
Set type: phenotype
Association: gene-phenotype associations from phenotyping studies of knockout mice
Measurement: association by various assays depending on phenotype

Genes (9):
ACE, VAMP8, SLC4A1, REN, AQP2, ADAMTS1, GLIS2, APRT, AGT
